# FENRETINIDE

Organism: Homo sapiens
Source: DSigDB
Evidence: ChEMBL activity

Targets (12):
- TP53 (tumor protein p53): Potency 15848.9 nM
- EHMT2 (euchromatic histone lysine methyltransferase 2): Potency 12589.3 nM
- MAPT (microtubule associated protein tau): Potency 8912.5 nM; Potency 15848.9 nM; Potency 11220.2 nM
- THPO (thrombopoietin): Potency 10000.0 nM
- KDM4A (lysine demethylase 4A): Potency 50118.7 nM
- ALDH1A1 (aldehyde dehydrogenase 1 family member A1): Potency 19952.6 nM; Potency 17782.8 nM
- KDM4E (lysine demethylase 4E): Potency 19952.6 nM
- CYP3A4 (cytochrome P450 family 3 subfamily A member 4): Potency 15848.9 nM
- MTOR (mechanistic target of rapamycin kinase): Potency 18492.7 nM
- RBP4 (retinol binding protein 4)
- NFKB1 (nuclear factor kappa B subunit 1): Potency 6309.6 nM
- CBX1 (chromobox 1): Potency 39810.7 nM
